Organism: Sus scrofa
Source: Gene Ontology annotations
Aspect: biological process
Evidence codes: IBA biological aspect of ancestor; IEA electronic annotation

Genes annotated directly: involved in, IEA (6):
- TRIM71 (tripartite motif containing 71)
- DROSHA (drosha ribonuclease III)
- DICER1 (dicer 1, ribonuclease III)
- SNIP1 (Smad nuclear interacting protein 1)
- TARBP2 (TARBP2 subunit of RISC loading complex)
- PRKRA (protein activator of interferon induced protein kinase EIF2AK2)

Genes annotated directly: involved in, IBA; IEA (4):
- PUM1 (pumilio RNA binding family member 1)
- PUM2 (pumilio RNA binding family member 2)
- ZC3H7B (zinc finger CCCH-type containing 7B)
- ZC3H7A (zinc finger CCCH-type containing 7A)

Further genes annotated to more specific terms (11):
AGO2, AGO3, BCDIN3D, DGCR8, LIN28A, LIN28B, METTL3, PUS10, SRRT, SRSF3, TUT4

GO term: miRNA processing
A process leading to the generation of a functional miRNA. Includes the cleavage of stem-loop RNA precursors into microRNAs (miRNAs). miRNAs are a class of small RNAs that primarily silence genes by blocking the translation of mRNA transcripts into protein, or by increasing the degradation of non-protein-coding RNA transcripts.
Identifier: GO:0035196
Synonyms: gene silencing by miRNA, production of miRNAs; microRNA biogenesis; microRNA processing; microRNA-mediated gene silencing, production of microRNAs; miRNA maturation; miRNA-mediated gene silencing, production of miRNAs
Parent terms: is a regulatory ncRNA processing
Child terms with annotated genes: primary miRNA processing (6); pre-miRNA processing (10)
